Organism: Homo sapiens
Source: Harmonizome dataset CCLE Cell Line Gene CNV Profiles
Set type: cell line
Association: gene-cell line associations by copy number variation of gene across cell lines
Measurement: copy number variation by microarray

High copy number (708):
DOC2A, TTTY18, NUBP2, MAZ, PPP4C, INO80E, TGIF2LY, AMELY, SEZ6L2, CSNK1D, ASPHD1, TSR3, TTTY12, MIR3177, C1QTNF8, TLCD3B, PRRT2, GDPD3, TBX6, TMEM219, LMF1, TTTY11, NME3, TTTY19, PRKY,
IFT140, SOX8, MVP, PRR25, TPSG1, PTX4, TPSB2, CLCN7, TMEM204, MRPS34, IGFALS, EME2, SPSB3, GNPTG, MIR762, SMG1P5, FBXL19-AS1, MAPK3, TAOK2, HIRIP3, GNG13, CYP2B6, UBE2I, MAPK8IP3, CCDC154,
FIMP1, CTF1, CDIPTOSP, TPSD1, UNKL, JPT2, SSTR5, RPUSD1, PAGR1, UQCC4, RALGAPA2, CORO1A, LOC613037, CCDC57, KIF1B, ALDOA, FBXL19, KRABD5, BAIAP3, CD2BP2, MIR662, CRAMP1, ORAI3, BCL7C, SSTR5-AS1,
ZNF267, TPSAB1, CDIPT, YPEL3, CYP2B7P, PKHD1, CHTF18, CACNA1H, SLC16A3, MIR4519, KCTD13, CLUHP3, ANKEF1, SNAP25-AS1, PCDH11Y, RBMY3AP, RBMY1A3P, XGY2, SRY, ZFY, RPS4Y1, LINC00278, MIR4721, TUFM, ATXN2L,
SBK1, XPO6, IL21R-AS1, GTF3C1, CD19, NFATC2IP, RRN3P2, MIR4517, RABEP2, MIR3178, MLST8, RPS2, SNORA10, SNORA64, SNHG9, SNORA78, RNPS1, MIR4717, BRICD5, RAB26, DNASE1L2, E4F1, ECI1, MIR3180-5, PGP,
MIR3677, MIR940, MIR4516, SNORD60, IL21R, TEDC2, ATP6V0C, AMDHD2, NTN3, CEMP1, TBC1D24, CCNF, ABCA17P, MSRB1, ABCA3, NHERF2, TRAF7, NTHL1, NDUFB10, RPL3L, NPW, GFER, ZNF598, SYNGR3, CASKIN1,
MIR1225, NOXO1, RNF151, PKD1, TBL3, TSC2, HS3ST6, HAGH, FAHD1, MEIOB, LINC00254, KDM8, IL4R, NSMCE1, FLJ21408, TELO2, GSG1L, TTTY20, INSM1, CFAP61, TTTY16, CHUK, CPN1, ERLIN1, LOC440910,
POTEE, TSPY2, DNMBP, DNMBP-AS1, C16orf82, PPIA, ZMIZ2, H2AZ2, PKD2, MSLN, PRR14, ZNF747, RNF40, CFAP119, PHKG2, ZNF689, ZNF785, ZNF764, ZNF688, LOC100862671, SRCAP, ZNF629, LOC730183, SNORA30, FBRS,
SMG1P2, SLX1B, SLX1B-SULT1A4, SLX1A-SULT1A3, BOLA2, LOC613038, SULT1A3, BOLA2B, SULT1A4, LOC606724, SLX1A, LOC388242, ARMC5, ITGAL, SETD1A, HAGHL, METTL26, SEPHS2, DCTPP1, PYDC1, PLCXD1, ZNF646, AHSP, WDR24, RUSF1,
MCRIP2, CIAO3, YBX3P1, CCDC78, STX1B, STUB1, ITGAM, ZNF771, ITGAD, VKORC1, TRIM72, PRSS36, PRSS53, PRSS8, ANTKMT, WDR90, LINC00685, FUS, KAT8, HSD3B7, PYCARD, ZNF48, JMJD8, WFIKKN1, MIR4518,
COX6A2, ITGAX, TBC1D10B, GTPBP6, ZNF768, BCKDK, TGFB1I1, XG, MYL11, RHBDL1, FBXL16, ZNF843, SEPTIN1, SLC5A2, METRN, RHOT2, STX4, ZNF668, MIR5587, LINC00235, MIR3176, CAPN15, PRR35, NHLRC4, PIGQ,
PDIA2, DECR2, NME4, LOC100134368, PGAP6, MRPL28, AXIN1, RAB11FIP3, RAB40C, C16orf54, SLC7A5P1, QPRT, SPN, OTOR, SNRPB2, ZG16, KIF22, TMEM186, ABAT, ABCG2, PMM2, TMEM114, METTL22, IL27, APOBR,
CLN3, NUPR1, SGF29, SULT1A2, SULT1A1, SPNS1, LAT, HERC5, PIGY, PYURF, HERC6, MIR4510, TBL1Y, DPH6-DT, FAM74A4, INHBA-AS1, INHBA, TIGD2, PLCB4, VSTM2B, LOC284395, SPP1, NSMCE2, PDPK1, PPP2R3B,
SHOX, SOAT1, DHRS7B, PPM1K, P2RY8, MIR3690, ASMTL-AS1, SLC25A6, AKAP17A, CD99, ASMTL, LINC00102, ASMT, IL3RA, ZBED1, DHRSX, CSF2RA, CD99P1, CRLF2, USP7, SH2B1, ATP2A1, LOC100289092, GPRIN3, FAM13A-AS1,
HERC3, NAP1L5, MIR3942, ANP32AP1, KATNIP, LCE1D, ABCC2, CCNE1, LOC100144595, TRAF3IP3, C1orf74, IRF6, FAM13A, LINC00977, HS3ST4, NSUN3, AXDND1, DDC-AS1, DDC, DHFR2, DPH6, CACNA1C, UBE2MP1, GRB10, LZIC,
STX19, GALNT13, SNCA-AS1, SNCA, POM121L12, MIR5087, ARL13B, KATNBL1, PLPP2, GJA8, MIER2, RNA5SP411, LINC02167, EMC7, PGBD4, TP63, NSMCE3, GJA5, COBL, NOP10, LPCAT4, EMC4, NUTM1, SLC12A6, GPHRB,
TMCO5B, AVEN, CHRM5, GOLGA6L7, LOC100289656, PDCD6IPP2, MCEE, MMRN1, WHAMMP2, CCL18, PDIA3P1, CHD1L, SEC22B, GPHRA, ACP6, BCL9, CCL3, PRKAB2, LINC00624, FMO5, LCE4A, KPLCE, LCE2A, LCE2D, LCE3A,
LCE2B, LCE2C, CARHSP1, PROS1, LCE1F, KPRP, MACROD2, TJP1, ENTREP2, HERC2, LOC728989, CLEC18B, OCA2, CRCT1, LCE5A, LCE3E, CRNN, LCE3D, HERC2P9, APBA2, DMRT2, HYDIN2, FOXD4, NBPF10, ZNG1A,
DOCK8-AS1, NUTM2A-AS1, FLG, FLG2, DMRT3, LOC146481, LINC01446, DMRT1, PVT1, LOC100130700, TCHHL1, RPTN, S100A11, TCHH, HRNR, HJV, LOC283914, MIR5009, SLC15A5, CERT1, S100A10, THEM4, LOC100132111, C2CD4D, THEM5,
LINGO4, RORC, TDRKH, OAZ3, RIIAD1, MRPL9, GNRHR2, RBM8A, NUDT17, POLR3C, TXNIP, PEX11B, PIAS3, ANKRD35, CGN, MIR554, TUFT1, H3C13, FCGR1A, H2BC20P, RHCE, CELF3, SNX27, ANKRD34A, POLR3GL,
LIX1L, C1orf56, MLLT11, CDC42SE1, TIPE2, SEMA6C, LYSMD1, GABPB2, MTMR11, SF3B4, SPMAP2, ITGA10, SETDB1, ANXA9, CERS2, BNIPL, MINDY1, PRUNE1, TNFAIP8L2-SCNM1, SCNM1, OTUD7B, OR6K6, OR6N1, OR6K2, OR6K3,
OR10Z1, SPTA1, OR6N2, MNDA, SELENBP1, VPS72, TMOD4, LOC283922, TMEM50A, PSMB4, PLEKHO1, PI4KB, RFX5, ZNF687, PSMD4, PIP5K1A, H2AC21, H2AC20, H2BC21, LCE3B, OR6Y1, OR10X1, OR6P1, LHX1, PRPF3,
CA14, APH1A, ANP32E, C1orf54, CIART, POGZ, BOLA1, SV2A, SNX29P2, OR10K2, OR10T2, OR10R2, OR10K1, VPS45, CD1B, CD1E, ECM1, FALEC, CTSK, ETV3, CYCSP52, ETV3L, MIR765, LRRC71, ARHGEF11,
MRPS21, TMSB4Y, CTSS, GOLPH3L, ENSA, HORMAD1, MCL1, ADAMTSL4, MIR4257, CD5L, CD1C, CD1A, SH2D2A, INSRR, NTRK1, PEAR1, NLGN4Y, NLGN4Y-AS1, LOC646268, TARS2, RPRD2, OR4F17, LOC642929, FCRL1, MIR4665,
RANBP6, C17orf78, FCRL2, CRABP2, ISG20L2, METTL25B, MRPL24, HDGF, CD1D, PRCC, KIRREL1, FCRL5, MLANA, ERMP1, BRD10, DUSP14, MIR2909, AATF, FCRL4, SAMD8, TTC24, NAXE, GPATCH4, HAPLN2, TSACC,
PMF1-BGLAP, PMF1, BGLAP, PAQR6, CCT3, GLMP, TMEM79, SMG5, VHLL, FCRL3, IQGAP3, TADA2A, ACACA, ZNF385B, RYR3, POU5F1P4, MEF2D, KRTAP4-11, NES, BCAN, MIR9-1, MIR9-1HG, SCARNA4, SNORA80E, KHDC4,
RHBG, SYNRG, RIC1, KRTAP4-9, SEMA4A, SLC25A44, ZNF654, C3orf38, ERBB2, MAGEA8, LCE1E, DOCK8, MIR555, SYT11, RIT1, RXFP4, DDX52, SSR2, RAB25, LAMTOR2, MEX3A, MYC, MSTO1, UBQLN4, LINC01002,
RUSC1-AS1, RUSC1, ANGPTL1, ENTREP3, CLK2, SCAMP3, FDPS, PKLR, HCN3, LOC440434, LASP1NB, ARHGEF2, SOCS7, LMNA, CGGBP1, MIR4424, TEX35, TOR3A, C1orf220, FAM20B, ASH1L-AS1, GPR179, MRPL45, CCL23, GON4L,
TSPY1, TSPY8, FAM197Y2, FAM197Y5, LRRC37A11P, RALGPS2, TSPY3, TSPY4

Low copy number (705):
G6PC2, VIT, ARHGEF9, PAPSS1, HTR7, TXNDC11, C19orf81, MAK16, GYPB, CDCP2, TTI2, FAR2P1, LRIG1, NR0B2, ZNF273, TMEM131, RSBN1L, FGL2, LINC01005, ZNF735, ZNF736, YWHAEP1, ZNF680, ZNF138, LOC641746,
ZNF107, MLXIPL, TBL2, BCL7B, FKBP6, FZD9, VPS37D, LIMK1, METTL27, SPDYE7P, CLDN4, ABHD11, CLDN3, TRIM50, BICDL3P, ELN, TMEM270, EIF4H, LAT2, GTF2IRD1, MIR590, NSUN5, SBDSP1, TRIM73, STAG3L1,
TRIM74, CASTOR2, NSUN5P1, NCF1C, SSC4D, YWHAG, EIF1B, SNRK, SNRK-AS1, KRABD1, CYP8B1, HIGD1A, POMGNT2, CCK, HACD3, SLC22A14, ITGA9, SHLD2P3, SMIM31, MIR4638, TRIM41, DCLK3, EPM2AIP1, PDCD6IP, SUSD5,
GPD1L, UBP1, MIR128-2, RABL2A, SGO1-AS1, SGO1, OXSM, LINC00692, NGLY1, MIR4442, TOP2B, MIR3914-1, MIR3914-2, LRRC3B, NR1D2, LINC00691, CCDC146, STX1A, DNAJC30, MIR4284, BUD23, GSAP, APTR, GPR137B, ZNF620,
ZNF619, ZNF621, RPL14, ZNF727, SPDYE5, PMS2P3, POM121C, CCL26, HSPB1, RHBDD2, MIR4651, CCL24, SNORA14A, TMEM120A, POR, MDH2, HIP1, STYXL1, ENTPD3, RCC1L, PMS2P5, STAG3L2, GTF2IRD2B, NCF1B, STAG3L3,
RFC2, GTF2IRD2P1, NSUN5P2, LOC541473, THRB-AS1, MIR4792, ZP3, RPL23AP53, ZNF596, CCDC13-AS1, CCDC13, KLHL40, NKTR, ZBTB47, SS18L2, ACVR2B-AS1, ACVR2B, CCR8, XIRP1, CXCR6, LZTFL1, GORASP1, MOBP, SLC25A38, XCR1,
CCR9, TMEM158, ZKSCAN7, ZNF502, KIAA1143, ZNF501, CSRNP1, WDR48, ZNF35, ZNF660, ZNF197, SNORA62, SNORA6, RPSA, CDCP1, ZNF445, ABHD5, EXOSC7, TCAIM, CLEC3B, ACKR2, ZNF662, GASK1A, OXSR1, SLC22A13,
PPRC1, LDB1, NOLC1, PMS2P4, STAG3L4, ELOVL3, PITX3, NDST1, OR2V1, TRIM7, TRIM52, LYZL4, LRBA, TMPPE, ZNF860, DYNC1LI1, CMTM6, FBXL2, CCR1, MLH1, GTF2I, CMC1, VENTXP7, PP2D1, SATB1,
EOMES, STT3B, NEK10, OSBPL10-AS1, ALS2CL, PRSS50, LOC100132146, PRSS46P, NKIRAS1, RPL15, PTH1R, PRSS42P, CXADRP3, UBE2E1, LRRC2, CCR3, CCR2, CCR5, CCRL2, PTPN12, SEC22C, EFHB, NAPG, VAPA, LOC729737,
AZI2, CYP4F35P, ANKRD20A5P, BAZ1B, LOC100287704, ZNF733P, CNOT10, POM121, TTC21A, SACM1L, KIF15, SLC6A20, LIMD1, LIMD1-AS1, TGM4, LARS2-AS1, TMEM42, MIR564, MIR138-1, PLCD1, VILL, MIR26A1, MYD88, EIF1B-AS1, SPANXN3,
GTF2IRD2, NCF1, CRTAP, CMTM8, MIR4272, APRG1, CCR4, TRANK1, MIR3156-2, STAC, SASH1, MIR4791, RAB5A, KAT2B, NRADDP, CCDC12, USP14, THOC1, NBEAL2, CRIPTO, TMIE, LRRC30, KCNH8, ENTPD3-AS1, MYL3,
CAMP, MIR4443, CDC25A, POTEC, NME6, SPINK8, TREX1, ZNF589, PLXNB1, TMA7, CCDC51, ATRIP, KBTBD8, RTP3, HHATL, MIR4526, CEP76, CIDEA, AFG3L2, TUBB6, PSMG2, PTPN2, MIR605, CHMP1B, TYMS,
TYMSOS, CLUL1, PLEKHM1, CETN1, LINC00470, ADCYAP1, NDC80, RAB12, TWSG1, RALBP1, NDUFV2, TXNDC2, PPP4R1, SNTN, PRICKLE2-AS3, PRICKLE2-AS2, PSMD6-AS2, PSMD6, PRICKLE2-AS1, LINC00994, CX3CR1, WNT5A, CLIP2, RBM15B, MANF,
EXOG, SCN10A, SCN11A, ZDHHC3, TOPAZ1, DLEC1, ACAA1, UCN2, SHISA5, OR2V2, SPIRE1, ARPP21, GBF1, GOLGA4, TRIM71, LRRFIP2, MIR3136, CALN1, YES1, CBX3P2, RPL29, PCBP4, ABHD14B, PARP3, GPR62,
ABHD14A, ACY1, RRP9, IQCF5, ABHD14A-ACY1, IQCF1, IQCF2, LINC00696, POC1A, LOC339862, SMCHD1, MIRLET7G, TLR9, ALAS1, TWF2, PPM1M, MIR4793, IP6K2, IMPDH2, DALRD3, WDR6, MIR425, NDUFAF3, MIR191, P4HTM,
SLC25A20, PRKAR2A, SLC4A7, USH2A, TMF1, SNORD96A, LINC00526, MUSTN1, STIMATE-MUSTN1, STIMATE, LINC00668, KIF9, DLGAP1-AS1, IQCF6, IQCF4P, IQCF3, GRM2, RAD54L2, PTPN23, KLHL18, CSPG5, LOC100192426, RFT1, DLGAP1-AS3, MIR5190,
LDLRAD4-AS1, PRELID3A, SEH1L, MPPE1, METTL4, CEP192, C3orf49, THOC7, PRICKLE2, MC2R, ZNF519, MC5R, MIR3938, ERC2-IT1, LRTM1, SLC26A6, TMEM89, CELSR3, APCDD1, ESRG, FBXW12, TYW1B, DCAF1, ACTR8, SELENOK,
THAP1, MIR4469, CHRNA6, VDAC3, DKK4, KAT6A, POLB, ANO10, MIR711, COL7A1, UQCRC1, AP3M2, IL17RB, UBA3, ARL6IP5, LOC100130964, SETD2, LMOD3, QARS, ARIH2OS, ARIH2, AKAP7, TGIF1, AKAIN1, SNORD19,
SNORD19B, SPCS1, NEK4, SNORD69, MIR3976, ZBTB14, TMEM200C, ARHGAP28, MIR4317, PRKCD, ITIH4, ELP6, MIR1226, MTCL1, DCP1A, LTF, MYL12A, PIEZO2, MIMS1, GNAL, LPIN2, LOC727896, ANKRD12, DENND6A, ARHGEF3-AS1,
ASB14, TASOR, ARF4, APPL1, MYOM1, CACNA2D3-AS1, LARS2, PDHB, KCTD6, RPP14, ACOX2, FAM107A, RNF170, SMIM19, PFKFB4, CT45A1, MIR4787, IKBKB, C3orf18, HEMK1, CISH, PROK2, GPR27, GINS4, ZCWPW2,
DUSP7, MYL12B, MIR486-1, NKX6-3, GLYCTK, MIR135A1, LINC00693, USP19, LAMB2, KLHDC8B, LAMB2P1, CCDC71, QRICH1, GOLGA7, CEP15, FEZF2, SNORD95, LINC00667, IDO1, DLGAP1-AS5, ITIH1, TCIM, GLT8D1, GNL3, NT5DC2,
UQCC5, SEMA3G, NISCH, TNNC1, STAB1, EPB41L3, KIF9-AS1, TEX264, CTNNB1, DHX30, SMARCC1, POMK, HGSNAT, FNTA, POTEA, HOOK3, RNMT, ADAM18, TM2D2, HTRA4, ADAM32, ADAM2, UBE2E2, RAB31, TPTE2P5,
SLMAP, PDE12, DNASE1L3, FYCO1, PXK, CHRNB3, ROCK1P1, PLAT, MYRIP, SFRP1, FAM3D, PLPP5, THRB, MAPKAPK3, STAR, LSM1, BAG4, DDHD2, CHDH, ANKRD30B, RACK1, WDR82, LETM2, NCKIPSD, PTPRG-AS1,
EIF4EBP1, ASH2L, ADRB3, TKT, GOT1L1, ZNF703, LOC728024, PLPBP, ERLIN2, PLEKHA2, EMILIN2, SYNPR-AS1, HESX1, DNAH12, MAGI1-AS1, GALNT17, CFAP20DC, SLC20A2, XYLB, VIPR1, SHQ1, CMTM7, ABHD6, LINC00870, CLASP2,
DNAH1, TACC1, NSD3, MIR1284, EOGT, ITIH3, TMPRSS2, ADAMTS9-AS2, BRF2, ADGRA2, RAB11FIP1, SPATA12, GLB1, GXYLT2, CT45A2, CACNA2D2, SPOCK3, KCNU1, LINC00698, ATXN7, BAP1, LAMA1, PHF7, PBRM1, LINC00442,
ENOSF1, IL17RD, CT45A3, LINC03042, EIF4E3, SLC25A26, MAP4, GADL1, FLNB, PPFIA2, RARB, SYNPR, EBLN2, RYBP, GPAT4, KCNG2, ZNF679, SRRM3, CCDC66, RNF122, DUSP26, NRG1-IT3, FRMD4B, SCN5A, GNG7,
DOCK3, PPP4R2, MITF, CCDC74B, MED15P9, ADAM9, C18orf61, MIR3976HG, UNC5D, NOTCH1, TGFBR2, DAZ2, POFUT3, PDZRN3, PIK3CA, LDLRAD4, FGFR1, UPK3B, PMS2P9, OSBPL10, SPATA31A1, SUCLG2, NBEA, IDO2, SV2C,
CADPS, DTX2P1-UPK3BP1-PMS2P11, PTPRM, ARHGEF3, LINC00290, ANK1, UGT2B28, TRAK1, CSMD1, FOXP1, LOC728752, ZNF566, LINC01387, TAFA1, THSD7B, TBC1D5, POTEF, FDPSP2, CCZ1, TAFA4, DTX2, KIF16B, ADGRB3, EIF5AL1, ZMAT4,
LRRC4C, LOC100128993, SH2D4A, SESTD1, VEGFC

Gene list: NCIH810
disease: large cell; neuroendocrine; carcinoma; non-small cell lung cancer (Cell Line Ontology, CLO_0008117)
